GO term: protein binding (part 22 of 22)
Species: Mus musculus
Database: Gene Ontology annotations
Description: Binding to a protein.
Identifier: GO:0005515
Synonyms: protein amino acid binding
Parent terms: is a binding
Child terms with annotated genes: SNARE binding (113); opsonin binding (22); complement binding (26); farnesylated protein binding (1); G-protein alpha-subunit binding (43); fibronectin binding (40); p53 binding (76); opsin binding (5); dystroglycan binding (14); signaling receptor binding (1476); calmodulin binding (125); lamin binding (18); profilin binding (12); beta-catenin binding (115); cytoskeletal protein binding (1001); transcription factor binding (654); Wnt-protein binding (30); growth factor binding (144); enzyme binding (2388); protein domain specific binding (804); cytokine binding (146); clathrin binding (51); cyclin binding (35); hemoglobin binding (10); GTP-dependent protein binding (27); beta-2-microglobulin binding (26); kininogen binding (4); heat shock protein binding (155); translation initiation factor binding (38); G-protein beta-subunit binding (26); G-protein gamma-subunit binding (3); haptoglobin binding (4); ubiquitin-like protein binding (115); copper-dependent protein binding (3); GTPase activating protein binding (21); apolipoprotein binding (18); very-low-density lipoprotein particle binding (5); inhibin binding (5); nodal binding (5); co-receptor binding (12); histone binding (163); identical protein binding (2563); X11-like protein binding (1); ATP-dependent protein binding (12); laminin binding (32); proteoglycan binding (53); angiostatin binding (4); phosphatidylinositol 3-kinase binding (43); insulin binding (5); insulin receptor substrate binding (15); transmembrane transporter binding (179); S100 protein binding (14); bone sialoprotein binding (1); alpha-catenin binding (12); gamma-catenin binding (14); dynein light chain binding (12); dynein heavy chain binding (15); dynein intermediate chain binding (40); TRAIL binding (3); SMAD binding (87)
Aspect: molecular function
Further genes annotated only to more specific terms: 3836
Evidence codes: IDA direct assay; IGI genetic interaction; IMP mutant phenotype; IPI physical interaction; ISS sequence or structural similarity

Genes annotated directly, continued:
- Usp5: enables, IPI with Triml1 PMID:19156909; IPI with Rabl2 (occurs in testis; has input Rabl2) PMID:23055941
- Usp50: enables, IPI with UniProtKB:Q9ULZ3 PMID:28094437
- Usp53: enables, IPI with Tjp1 (has input Tjp1) PMID:26609154; IPI with Tjp2 (has input Tjp2) PMID:26609154
- Usp7: enables, IPI with Pten PMID:18716620; IPI with Dnmt1 PMID:21268065; IPI with Uhrf1 PMID:21268065; IPI with UniProtKB:B1AVB3 PMID:25634095; 3 more
- Usp8: enables, IPI with Stam2 (has input Stam2) PMID:10982817; IPI with Stam (has input Stam) PMID:10982817; IPI with Grb2 (has input Grb2) PMID:10982817; IPI with Rnf41 PMID:15314180; 4 more
- Usp9x: enables, IPI with PR:P42859 (has input PR:P42859) PMID:17500595; IPI with UniProtKB:Q13485 PMID:19135894; IPI with UniProtKB:A5PKW4 PMID:20339350; IPI with Bmal1 PMID:29626158
- Utf1: enables, IPI with Atf2 PMID:9524124; IPI with Tbp PMID:9524124; IPI with Atf2 (part of positive regulation of transcription by RNA polymerase II) PMID:9748258
- Utp3: enables, IPI with Cbfb PMID:11404095
- Utrn: enables, IPI with Sgca (has input Sgca) PMID:1461282; IPI with Plec PMID:17389230; IPI with Nde1 PMID:22028625; IPI with Dmd (has input Dmd) PMID:7890770; 1 more
- Uty: enables, IPI with Nkx2-5 (has input Nkx2-5) PMID:22192413; IPI with Tbx5 (has input Tbx5) PMID:22192413; IPI with Gata4 (has input Gata4) PMID:22192413; IPI with Smarca4 (has input Smarca4) PMID:22192413; 7 more
- Uvrag (UV radiation resistance associated gene): enables, IPI with Becn1 (has input Becn1) PMID:17891140; IPI with Sh3glb1 (has input Sh3glb1) PMID:17891140; IPI with Slamf1 (has input Slamf1) PMID:22493499; IPI with UniProtKB:O15400 PMID:24550300; 3 more
- Vamp2: enables, IPI with Stx4a (has input Stx4a) PMID:10394363; IPI with Cdc42 PMID:15537656; IPI with Snap25 PMID:16565726; IPI with Snap25 PMID:17283335; 23 more
- Vamp3 (vesicle-associated membrane protein 3): enables, IPI with Stx3 (has input Stx3) PMID:18505797; IPI with Popdc1 PMID:20057356; IPI with Slc2a4 (has input Slc2a4) PMID:26629404; IPI with Trarg1 (has input Trarg1) PMID:26629404
- Vamp7: enables, IPI with UniProtKB:O88384 PMID:20871593; IPI with Ankrd27 PMID:21187829; IPI with UniProtKB:O88384 PMID:23104059; IPI with UniProtKB:Q96NW4 PMID:23104059; 1 more
- Vamp8: enables, IPI with Vps18 (has input Vps18) PMID:14668490; IPI with UniProtKB:O55012 PMID:22118466; IPI with Rab44 PMID:33641252
- Vangl1: enables, IPI with Dvl1 (has input Dvl1) PMID:15456783; IPI with Dvl2 (has input Dvl2) PMID:15456783; IPI with Dvl3 (has input Dvl3) PMID:15456783; IPI with Dvl1 PMID:15456783; 3 more
- Vangl2: enables, IPI with Magi3 (has input Magi3) PMID:15195140; IPI with Dvl1 (has input Dvl1) PMID:15456783; IPI with Dvl2 (has input Dvl2) PMID:15456783; IPI with Dvl3 (has input Dvl3) PMID:15456783; 18 more
- Vapa: enables, IPI with Zfyve27 PMID:24251978
- Vapb (vesicle-associated membrane protein, associated protein B and C): enables, IPI with Zfyve27 PMID:24251978
- Vash1 (vasohibin 1): enables, IPI with Svbp PMID:29146868
- Vash2: enables, IPI with Svbp PMID:29146868; IPI with UniProtKB:Q8N300 PMID:31324789
- Vasn: enables, IPI with Txn2 (occurs in fibroblast; has input Txn2) PMID:21658601
- Vasp: enables, IPI with Vasp (has input Vasp) PMID:15465019; IPI with Baiap2 PMID:24076653
- Vav1: enables, IPI with Ankrd54 (has input Ankrd54) PMID:19064729; IPI with UniProtKB:P19878 PMID:22203994; IPI with Themis (occurs in B cell; has input Themis) PMID:22732588; IPI with Themis (occurs in thymocyte; has input Themis) PMID:22732588; 3 more
- Vav2 (vav guanine nucleotide exchange factor 2): enables, IPI with Epha2 PMID:16782872; IPI with Ssx2ip (has input Ssx2ip) PMID:22027834
- Vav3: enables, IPI with Epha2 PMID:16782872
- Vcl: enables, IPI with Sorbs1 PMID:10085297; IPI with Arhgef1 PMID:15102471; IPI with Tln1 PMID:20308429; IPI with UniProtKB:P49024 (occurs in focal adhesion) PMID:20308429; 7 more
- Vcp: enables, IPI with UniProtKB:F1M8V2 PMID:10811609; IPI with UniProtKB:O35987 PMID:10811609; IPI with Ufd1 PMID:10811609; IPI with UniProtKB:Q9ES53 PMID:10811609; 32 more
- Vdac1: enables, IPI with Ngb (has input Ngb) PMID:22079573; IPI with Tspo PMID:25470454; IPI with Mlkl PMID:38173512
- Vdac2: enables, IPI with Bak1 PMID:12881569; IPI with Klc3 PMID:22561200; IPI with Spata33 PMID:33087875; IPI with Armc12 PMID:33536340; 2 more
- Vdac3: enables, IPI with Armc12 PMID:33536340; IPI with UniProtKB:Q8C5Y2-1 PMID:35228556; IPI with UniProtKB:Q8C5Y2-2 PMID:35228556
- Vdr: enables, IPI with UniProtKB:Q00403 PMID:12529369; IPI with UniProtKB:Q13573 PMID:12529369; IPI with Grip1 PMID:12529369; IPI with UniProtKB:Q9Y6Q9 PMID:12529369; 4 more
- Vegfa (vascular endothelial growth factor A): enables, IPI with Nrp1 PMID:26503042; IPI with Nrp1 (occurs in decidua; has input Nrp1) PMID:10705382; IPI with Nrp1 (occurs in placenta; has input Nrp1) PMID:10705382
- Vegfb: enables, IPI with UniProtKB:P15692 PMID:8702615
- Vegfc: enables, IPI with Nucleolin (has input Nucleolin) PMID:20415667; IPI with UniProtKB:O60462 PMID:25752543
- Vegfd: enables, IPI with Flt4 (has input Flt4) PMID:11279005
- Vezt: enables, IPI with Ush2a (has input Ush2a) PMID:17567809
- Vgll1: enables, IPI with Tead1 (has input Tead1) PMID:17689488; IPI with Tead4 PMID:22632831
- Vgll2: enables, IPI with UniProtKB:P28347 PMID:12376544; IPI with Tead1 (has input Tead1) PMID:14762206; IPI with Tead1 (has input Tead1) PMID:17689488
- Vgll3: enables, IPI with Tead1 (has input Tead1) PMID:17689488
- Vgll4: enables, IPI with UniProtKB:P28347 PMID:15140898; IPI with UniProtKB:Q15561 PMID:24525233; IPI with Tead4 PMID:24525233; IPI with Ep300, Tead1 PMID:27720608
- Vhl: enables, IPI with Elob (has input Elob) PMID:15601820; IPI with Rbx1 (has input Rbx1) PMID:15601820; IPI with Eloc (has input Eloc) PMID:15601820; IPI with Cul2 (has input Cul2) PMID:15601820
- Vil1: enables, IPI with Plcg1 PMID:12937273; IPI with Ptprs (has input Ptprs) PMID:24385580
- Vim: enables, IPI with UniProtKB:P35465 PMID:11895474; IPI with Ppl PMID:12244133; IPI with UniProtKB:P17452 PMID:12379728; IPI with Plec PMID:15128297; 9 more
- Vldlr: enables, IPI with Dab1 (has input Dab1) PMID:15249135
- Vpreb1a: enables, IPI with Syvn1 PMID:29907570; IPI with Igll1 (has input Igll1) PMID:8625987
- Vps11: enables, IPI with Vps18 (has input Vps18) PMID:14668490; IPI with UniProtKB:Q9H9C1 PMID:19109425
- Vps16: enables, IPI with Vps18 (has input Vps18) PMID:14668490; IPI with UniProtKB:Q9H9C1 PMID:19109425
- Vps18: enables, IPI with Vamp8 (has input Vamp8) PMID:14668490; IPI with PR:O70439 (has input PR:O70439) PMID:14668490; IPI with PR:O88384 (has input PR:O88384) PMID:14668490; IPI with Vps45 (has input Vps45) PMID:14668490; 8 more
- Vps26a: enables, IPI with UniProtKB:Q96QK1 PMID:23331060; IPI with Vps35 PMID:15965486; IPI with Vps35 (has input Vps35) PMID:18656452
- Vps28: enables, IPI with Map3k5 PMID:14557248; IPI with Dffb (occurs in nucleus) PMID:14557248; IPI with UniProtKB:Q99683 (occurs in nucleus; occurs in cytoplasm) PMID:14557248
- Vps29: enables, IPI with UniProtKB:Q5T1M5 PMID:20923837; IPI with UniProtKB:Q92609 PMID:20923837; IPI with UniProtKB:Q96QK1 PMID:20923837; IPI with Vps35 PMID:20923837; 5 more
- Vps33b: enables, IPI with Rab11a PMID:20190753
- Vps35: enables, IPI with Vps26a PMID:15965486; IPI with Vps29 PMID:15965486; IPI with UniProtKB:Q5T9L3 PMID:18160348; IPI with Sorl1 PMID:18480253; 12 more
- Vps39: enables, IPI with Vps18 (has input Vps18) PMID:14668490
- Vps41: enables, IPI with Vps18 (has input Vps18) PMID:14668490
- Vps45: enables, IPI with Vps18 (has input Vps18) PMID:14668490; IPI with UniProtKB:Q63635 PMID:9045632
- Vps4a: enables, IPI with Vps4b PMID:12594041
- Vps4b: enables, IPI with Vps4a PMID:12594041; IPI with Vta1 (has input Vta1) PMID:15173323; IPI with Chmp2a (has input Chmp2a) PMID:15173323
- Vsir: enables, IPI with UniProtKB:P12644 PMID:20042595; IPI with Bmp4 (occurs in embryonic stem cell; has input Bmp4) PMID:22751012
- Vstm4: enables, IPI with Kdr (has input Kdr) PMID:25698653
- Vsx2: enables, IPI with Xpo1 (has input Xpo1) PMID:15767664; IPI with Rb1 PMID:9464541; IPI with UniProtKB:Q08999 PMID:9464541
- Vta1: enables, IPI with Vps4b (has input Vps4b) PMID:15173323
- Vti1b: enables, IPI with Vps18 (has input Vps18) PMID:14668490; IPI with UniProtKB:Q14677 PMID:18033301; IPI with Vamp7 PMID:20871593; IPI with Vamp7 PMID:23104059
- Vwa1: enables, IPI with Hspg2 (has input Hspg2) PMID:16407285; IPI with Col6a1 PMID:23300779
- Vwf: enables, IPI with Mfap2 (has input Mfap2) PMID:18281502; ISS
- Wapl: enables, IPI with Bub3 (occurs in oocyte; has input Bub3) PMID:32284991
- Was: enables, IPI with Rhoj PMID:10967094; IPI with Ipo5 PMID:15102471; IPI with Wipf1 PMID:15102471; IPI with Lck (has input Lck) PMID:15699074; 5 more
- Wasf1: enables, IPI with Ppp1cc (has input Ppp1cc) PMID:12931191; IPI with Bad (has input Bad) PMID:12931191; IPI with Pik3r1 PMID:21946561; IPI with Pcdh10 PMID:24439376; 1 more
- Wasf2: enables, IPI with Slmap PMID:15102471; IPI with Smc2 PMID:15102471; IPI with Gcc2 PMID:15102471; IPI with Abi1 PMID:18044991; 1 more
- Wasl: enables, IPI with Pacsin1 (has input Pacsin1) PMID:11082044; IPI with Pacsin3 (has input Pacsin3) PMID:11082044; IPI with Pacsin2 (has input Pacsin2) PMID:11082044; IPI with Cttn (occurs in filopodium; occurs in lamellipodium) PMID:15169891; 8 more
- Wbp1: enables, IPI with Nedd4 PMID:11042109; IPI with UniProtKB:P46937 PMID:7644498; IPI with UniProtKB:P46937 PMID:9202023
- Wbp11: enables, IPI with Ppp1ca (has input Ppp1ca) PMID:14640981; IPI with Ppp1cb (has input Ppp1cb) PMID:14640981; IPI with Ppp1cc (has input Ppp1cc) PMID:14640981
- Wbp2: enables, IPI with Nedd4 PMID:11042109
- Wbp4 (WW domain binding protein 4): enables, IPI with Snrpb (has input Snrpb) PMID:9724750
- Wdfy1: enables, IPI with Ticam1 PMID:25736436; IPI with Tlr3 PMID:25736436; IPI with Tlr4 PMID:25736436
- Wdfy2: enables, IPI with Akt1 PMID:16792529; IPI with Prkcz PMID:16792529; IPI with Akt2 PMID:16792529; IPI with Prkci PMID:16792529; 2 more
- Wdhd1: enables, IPI with Adar (has input Adar) PMID:21266480
- Wdpcp: enables, IPI with Septin2 (has input Septin2) PMID:24302887; IPI with Wdpcp (has input Wdpcp) PMID:27158779
- Wdr11: enables, IPI with Emx1, Gli3 PMID:29263200
- Wdr12: enables, IPI with Notch1 (has input Notch1) PMID:11827460
- Wdr35: enables, IPI with Cfap65 PMID:39853433
- Wdr37: enables, IPI with Pacs1 PMID:33630350
- Wdr4: enables, IPI with Arhgap17 PMID:36681682
- Wdr43: enables, IPI with Supt6, Cdk9, Ddx21 PMID:31128943
- Wdr5: enables, IPI with Kat14 (has input Kat14) PMID:19103755; IPI with Dr1 (has input Dr1) PMID:19103755; IPI with Mbip (has input Mbip) PMID:19103755; IPI with Kat2a (has input Kat2a) PMID:19103755; 5 more
- Wdr7: enables, IPI with Rogdi PMID:40049412
- Wdr77 (WD repeat domain 77): enables, IPI with Rabl2 (occurs in testis; has input Rabl2) PMID:23055941
- Wdr82: enables, IPI with Zc3h4 PMID:33767452
- Wee1: enables, IPI with Brsk1 (has input Brsk1) PMID:20026642; IPI with Brsk2 (has input Brsk2) PMID:20026642
- Wfikkn1: enables, IPI with UniProtKB:O95390 PMID:24019467
- Wfikkn2: enables, IPI with Mstn (has input Mstn) PMID:12595574; IPI with UniProtKB:O95390 PMID:24019467
- Whrn: enables, IPI with Myo7a PMID:15590698; IPI with Lrrc4c PMID:15590698; IPI with Myo15a PMID:15590698; IPI with Myo15a PMID:15654330; 10 more
- Wipf1: enables, IPI with Was PMID:15102471
- Wipi2: enables, IPI with Atg16l1 (has input Atg16l1) PMID:24954904
- Wiz: enables, IPI with Ctbp1 PMID:16702210; IPI with Ctbp2 PMID:16702210
- Wls: enables, IPI with Wnt1 PMID:19841259; IPI with Wnt3 PMID:19841259; IPI with Wnt5a PMID:19841259; IPI with Wnt5a (has input Wnt5a) PMID:33324648; 2 more
- Wnk1: enables, IPI with Syt3 (has input Syt3) PMID:15350218; IPI with Syt1 (has input Syt1) PMID:15350218; IPI with Syt2 (has input Syt2) PMID:15350218; IPI with Syt9 (has input Syt9) PMID:15350218; 2 more
- Wnk4: enables, IPI with UniProtKB:O00141 PMID:17360471; IPI with UniProtKB:Q13507-3 PMID:21670282; IPI with Klhl3 PMID:23576762; IPI with Trpv5 PMID:24434184; 3 more
- Wnt1: enables, IPI with Porcn (has input Porcn) PMID:10866835; IPI with UniProtKB:O75581 PMID:11029007; IPI with UniProtKB:O75197 (part of Wnt signaling pathway) PMID:11336703; IPI with UniProtKB:O75581 PMID:11448771; 5 more
- Wnt11: enables, IPI with Cthrc1 (has input Cthrc1) PMID:18606138
- Wnt2b: enables, IPI with Fzd4 (has input Fzd4) PMID:21856951
- Wnt3: enables, IPI with Kl PMID:17690294; IPI with Wls PMID:19841259
- Wnt3a: enables, IPI with UniProtKB:O75581 PMID:12897152; IPI with Ryk (has input Ryk) PMID:15454084; IPI with Sfrp2 (has input Sfrp2) PMID:17462603; IPI with Frzb (has input Frzb) PMID:17462603; 19 more
- Wnt4: enables, IPI with Lrp5 (has input Lrp5) PMID:11956231; IPI with Kl PMID:17690294; IPI with Sfrp2 (has input Sfrp2) PMID:9853965
- Wnt5a: enables, IPI with Porcn (has input Porcn) PMID:10866835; IPI with PR:Q9Z138 (has input PR:Q9Z138) PMID:12839624; IPI with Sfrp2 (has input Sfrp2) PMID:17462603; IPI with UniProtKB:Q8N474 PMID:17462603; 7 more
- Wnt8a: enables, IPI with UniProtKB:O19116 PMID:10640709
- Wnt9a (WNT family member 9A): enables, IPI with Ifit3 (has input Ifit3) PMID:19422823
- Wrap73: enables, IPI with UniProtKB:Q9Y2D8 PMID:26675238
- Wrn: enables, IPI with Wrnip1 PMID:11301316
- Wrnip1: enables, IPI with Wrn PMID:11301316
- Wsb1: enables, IPI with Lrrk2 PMID:27273569
- Wt1: enables, IPI with Basp1 PMID:19050011; IPI with Tet2 PMID:25601757; IPI with U2af2 PMID:9784496; IPI with Cited2 PMID:17537799
- Wtap: enables, IPI with UniProtKB:Q96A23 PMID:12522145
- Wtip: enables, IPI with UniProtKB:P19382 PMID:18331720; IPI with Snai2 PMID:18331720; IPI with Snai1 PMID:18331720; IPI with Scrt1 PMID:18331720
- Wwox: enables, IPI with Trp53 (has input Trp53) PMID:11058590; IPI with Runx2 (has input Runx2) PMID:18487609
- Wwp1: enables, IPI with Klf2 PMID:11375995; IPI with UniProtKB:Q15303 PMID:19561640; IPI with Wbp1l (has input Wbp1l) PMID:31845480
- Wwp2: enables, IPI with Sox9 (has input Sox9) PMID:21427722; IPI with Med25 (has input Med25) PMID:21427722; IPI with Wbp1l (has input Wbp1l) PMID:31845480
- Wwtr1: enables, IPI with UniProtKB:P62260 PMID:11118213; IPI with Nkx2-1 (has input Nkx2-1) PMID:14970209; IPI with UniProtKB:P23441 PMID:14970209; IPI with Pparg (has input Pparg) PMID:16099986; 14 more
- Xdh (xanthine dehydrogenase): enables, IPI with Btn1a1 (has input Btn1a1) PMID:8541302
- Xiap: enables, IPI with Htra2 PMID:11604410; IPI with Hccs PMID:16858406; IPI with Maged1 PMID:19268530; IPI with Septin4 PMID:30389919
- Xirp2: enables, IPI with Eef1a1 (has input Eef1a1) PMID:21689717; IPI with Kcna5 PMID:29306897; IPI with Scn5a PMID:29306897
- Xpc (xeroderma pigmentosum, complementation group C): enables, IPI with Rad23b (has input Rad23b) PMID:22431748
- Xpo1: enables, IPI with UniProtKB:P0DJZ2 PMID:10438867; IPI with Vsx2 (has input Vsx2) PMID:15767664; IPI with UniProtKB:Q00987 PMID:18952844; IPI with Dtnbp1 PMID:20921223; 10 more
- Xpo7 (exportin 7): enables, IPI with Rabl2 (occurs in testis; has input Rabl2) PMID:23055941
- Xrcc2: enables, IPI with Rad51d (has input Rad51d) PMID:19327148; IPI with PR:Q9EP87 (has input PR:Q9EP87) PMID:19327148; IPI with Rad51d (has input Rad51d) PMID:20813759
- Xrcc5: enables, IPI with Hmbox1 (part of telomerase activity; part of telomere maintenance via telomerase) PMID:23685356; IPI with Cyren PMID:30017584; IPI with Cyren PMID:32355287
- Xrcc6: enables, IPI with Clu PMID:12551933; IPI with Hmbox1 (part of telomerase activity; part of telomere maintenance via telomerase) PMID:23685356; IPI with Cyren PMID:30017584; IPI with Cyren PMID:32355287
- Xrn1: enables, IPI with Ythdc2 PMID:29033321
- Xrn2: enables, IPI with Setx (has input Setx) PMID:22767893
- Xxylt1: enables, IPI with UniProtKB:P00740 PMID:26414444
- Yaf2: enables, IPI with Rnf2 PMID:14557078; IPI with Zfp42 (has input Zfp42) PMID:21530438; IPI with Yy1 (has input Yy1) PMID:21530438
- Yap1 (yes-associated protein 1): enables, IPI with Trp73 PMID:11278685; IPI with Wwtr1 PMID:16332960; IPI with Tead1 (has input Tead1) PMID:17689488; IPI with Tead1 (occurs in neural stem cell; has input Tead1) PMID:19952108; 18 more
- Ybx1: enables, IPI with Fmr1 PMID:11162447; IPI with Npm1 (has input Npm1) PMID:15596447; IPI with Purb PMID:27064749; IPI with Zbtb7b PMID:28784777; 2 more
- Ybx3: enables, IPI with Pycr3 (has input Pycr3) PMID:11591653; IPI with Rrp1b (has input Rrp1b) PMID:19710015
- Yeats4: enables, IPI with UniProtKB:Q7Z757 PMID:10913114
- Yes1: enables, IPI with Yes1 (has input Yes1) PMID:11546805; IPI with Ednra (has input Ednra) PMID:11546805; IPI with Arrb1 (has input Arrb1) PMID:11546805; IPI with Yap1 (has input Yap1) PMID:21385842
- Ypel4: enables, IPI with Hbb-b2 (has input Hbb-b2) PMID:34354145; IPI with Tuba1b (has input Tuba1b) PMID:34354145; IPI with Rpsa (has input Rpsa) PMID:34354145; IPI with Ppox (has input Ppox) PMID:34354145; 8 more
- Yrdc (yrdC domain containing (E.coli)): enables, IPI with Ddi2 (has input Ddi2) PMID:16024787
- Ythdc1: enables, IPI with Srsf3 PMID:29799838; IPI with Cpsf6 PMID:29799838; IPI with Srsf7 PMID:29799838; IPI with UniProtKB:O88974 PMID:33658714; 1 more
- Ythdc2: enables, IPI with Meioc (occurs in cytoplasm) PMID:26742488; IPI with Meioc PMID:28380054; IPI with Meioc PMID:29033321; IPI with UniProtKB:P97789 PMID:29033321; 1 more
- Ywhab: enables, IPI with Cdc25c (has input Cdc25c) PMID:12937170; IPI with Synpo2 PMID:15883195; IPI with Wwtr1 (has input Wwtr1) PMID:16099986; IPI with Prkce PMID:18237277; 6 more
- Ywhae: enables, IPI with Hdac7 PMID:11585834; IPI with Ndel1 (has input Ndel1) PMID:12796778; IPI with Ndel1 PMID:12796778; IPI with Hdac7 PMID:15166223; 11 more
- Ywhag: enables, IPI with Kcnma1 (occurs in cytoskeleton; occurs in membrane) PMID:19423573; IPI with Lrrk2 PMID:21390248; IPI with Sfn PMID:25668240; IPI with Yap1 PMID:25668240; 1 more
- Ywhah: enables, IPI with UniProtKB:O60260 PMID:16096643; IPI with Prkn PMID:16096643; IPI with Lrrk2 PMID:21390248; IPI with Lrrk2 PMID:31046837; 2 more
- Ywhaq: enables, IPI with Bad (has input Bad) PMID:12944463; IPI with Padi6 (has input Padi6) PMID:18463355; IPI with Lrrk2 PMID:21390248; IPI with Itga5 PMID:24163432; 3 more
- Ywhaz: enables, IPI with UniProtKB:O16850 PMID:11124266; IPI with Mlf1 PMID:12176995; IPI with Mlf1 PMID:17008314; IPI with UniProtKB:Q92945 PMID:17437629; 8 more
- Yy1: enables, IPI with Bmi1 (has input Bmi1) PMID:17107999; IPI with Eed (has input Eed) PMID:17107999; IPI with Ppargc1a PMID:18046414; IPI with UniProtKB:Q8K4Q0 PMID:18046414; 4 more
- Zap70: enables, IPI with Was (has input Was) PMID:15699074; IPI with Dlg1 (has input Dlg1) PMID:15699074; IPI with Lck (has input Lck) PMID:16501569; IPI with Rhoh PMID:17028588; 4 more
- Zar1l: enables, IPI with UniProtKB:Q9H9Z2 PMID:20014101
- Zbed3: enables, IPI with Axin1 (has input Axin1) PMID:19141611; IPI with Nlrp5 PMID:28992324; IPI with Tle6 PMID:31575650
- Zbp1: enables, IPI with Ripk3 PMID:22423968; IPI with Ripk3 PMID:28607035
- Zbtb1: enables, IPI with Rfx4 (has input Rfx4) PMID:18218630
- Zbtb16: enables, IPI with Zbtb33 (has input Zbtb33) PMID:10207085; IPI with Skor1 (has input Skor1) PMID:15528197
- Zbtb17: enables, IPI with PR:P45481 (occurs in oral region; has input PR:P45481) PMID:15752756; IPI with Irf8 (has input Irf8) PMID:18045875; IPI with UniProtKB:Q07120 PMID:19164764; IPI with UniProtKB:Q99684 PMID:20190815
- Zbtb33: enables, IPI with Zbtb16 (has input Zbtb16) PMID:10207085; IPI with Zbtb33 (has input Zbtb33) PMID:10207085; IPI with Ctnnd1 (has input Ctnnd1) PMID:10207085; IPI with Ctnnd1 PMID:10207085
- Zbtb46 (zinc finger and BTB domain containing 46): enables, IPI with Desi1 PMID:22370726
- Zbtb7a: enables, IPI with Hdac1 (occurs in nucleus) PMID:15337766; IPI with Hdac1 (occurs in nucleus) PMID:26816381; IPI with Rela PMID:29813070
- Zbtb7b: enables, IPI with Plcg2 PMID:15102471; IPI with Tmpo PMID:22726435; IPI with Nucleolin, Nedd4, Ybx1, Hnrnpu PMID:28784777
- Zbtb7c: enables, IPI with Srebf1 (has input Srebf1) PMID:22331133
- Zc3h12a: enables, IPI with UniProtKB:O14920 PMID:22037600; IPI with UniProtKB:P51617 PMID:22037600; IPI with UniProtKB:Q92900 PMID:26000482; IPI with UniProtKB:Q92900 PMID:26255671
- Zc3h4: enables, IPI with Wdr82 PMID:33767452
- Zc4h2: enables, IPI with Phox2b (has input Phox2b) PMID:32094113; IPI with Phox2a (has input Phox2a) PMID:32094113
- Zcchc12 (zinc finger, CCHC domain containing 12): enables, IPI with PR:P45481 (has input PR:P45481) PMID:19416967; IPI with Smad1 (has input Smad1) PMID:19416967
- Zdhhc13 (zinc finger, DHHC domain containing 13): enables, IPI with Snap25 PMID:25253725; IPI with Dnajc5 PMID:25253725; IPI with Snap23 PMID:26198635; IPI with UniProtKB:P42858 PMID:26198635; 4 more
- Zdhhc16: enables, IPI with Pln PMID:26644582
- Zdhhc17: enables, IPI with Snap25 PMID:25253725; IPI with Dnajc5 PMID:25253725; IPI with Snap23 PMID:26198635; IPI with UniProtKB:P42858 PMID:26198635; 4 more
- Zdhhc19 (zinc finger, DHHC domain containing 19): enables, IPI with Tex38 PMID:40030029
- Zdhhc5: enables, IPI with Sstr5 (has input Sstr5) PMID:21820437; IPI with Golga7b PMID:31402609; IPI with UniProtKB:Q7Z5G4 PMID:31631010
- Zdhhc6: enables, IPI with Itpr1 PMID:25368151
- Zdhhc8: enables, IPI with Uqcrc1 (has input Uqcrc1) PMID:18775783
- Zeb1: enables, IPI with Srf (has input Srf) PMID:16824956; IPI with Kdm1a (has input Kdm1a) PMID:17392792; IPI with Ctbp1 PMID:17392792; IPI with Ctbp1 PMID:21224849
- Zfand2a: enables, IPI with Psmd14 (occurs in fibroblast; has input Psmd14) PMID:16973439; IPI with Psmd1 (occurs in fibroblast; has input Psmd1) PMID:16973439; IPI with Psmd2 (occurs in fibroblast; has input Psmd2) PMID:16973439; IPI with Psma1 (occurs in fibroblast; has input Psma1) PMID:16973439
- Zfand2b: enables, IPI with Psma1 PMID:18467495; IPI with Vcp (has input Vcp) PMID:24160817; IPI with UniProtKB:P08069 PMID:26692333
- Zfand6: enables, IPI with Pkn1 (has input Pkn1) PMID:11054541
- Zfp106: enables, IPI with Fyn (has input Fyn) PMID:9507006; IPI with Grb2 (has input Grb2) PMID:9507006
- Zfp110: enables, IPI with PR:Q921B4 (has input PR:Q921B4) PMID:11750124; IPI with Sqstm1 PMID:16252010
- Zfp119a: enables, IPI with Trim28 (has input Trim28) PMID:15322135
- Zfp128: enables, IPI with Smad1 (has input Smad1) PMID:12370310; IPI with Smad5 (has input Smad5) PMID:12370310
- Zfp143: enables, IPI with Sall4 PMID:20362541
- Zfp219: enables, IPI with Sox9 PMID:20940257
- Zfp277: enables, IPI with Bmi1 PMID:20808772
- Zfp281: enables, IPI with Nanog (occurs in nucleus) PMID:17093407; IPI with Nanog PMID:21915945; IPI with Nanog PMID:22988117; IPI with Nanog (occurs in nucleus) PMID:23892456
- Zfp296: enables, IPI with Klf4 (has input Klf4) PMID:24161396
- Zfp318 (zinc finger protein 318): enables, IPI with Ar PMID:16446156; IPI with Zfp318 PMID:16446156
- Zfp322a: enables, IPI with Pou5f1 PMID:24550733
- Zfp335 (zinc finger protein 335): enables, IPI with Wdr5 (has input Wdr5) PMID:23178126; IPI with Rbbp5 (has input Rbbp5) PMID:23178126
- Zfp346: enables, IPI with Eif2ak2 (has input Eif2ak2) PMID:10488071
- Zfp36: enables, IPI with UniProtKB:P31946 PMID:11886850; IPI with UniProtKB:P31946 PMID:14688255; IPI with UniProtKB:P31946 PMID:17170118; IPI with UniProtKB:P11940 PMID:20595389; 6 more
- Zfp369 (zinc finger protein 369): enables, IPI with Zfp110 (has input Zfp110) PMID:11750124; IPI with Ngfr (has input Ngfr) PMID:11750124
- Zfp36l1: enables, IPI with Ywhaz PMID:22701344
- Zfp42: enables, IPI with Ring1 (has input Ring1) PMID:21530438; IPI with Rybp (has input Rybp) PMID:21530438; IPI with Eed (has input Eed) PMID:21530438; IPI with Yaf2 (has input Yaf2) PMID:21530438; 2 more
- Zfp423: enables, IPI with Notch1 PMID:20547764
- Zfp467: enables, IPI with Stat3 (has input Stat3) PMID:12426389
- Zfp488: enables, IPI with Olig2 (has input Olig2) PMID:16908628
- Zfp516: enables, IPI with Pwwp2b PMID:34180153; IPI with Hdac1 PMID:34180153
- Zfp523: enables, IPI with Tbp (has input Tbp) PMID:16522640
- Zfp53: enables, IPI with Trim28 (has input Trim28) PMID:10347202
- Zfp568: enables, IPI with Trim28 (has input Trim28) PMID:22110054
- Zfp57: enables, IPI with UniProtKB:Q13263 PMID:18854139
- Zfp592: enables, IPI with Hesx1 (has input Hesx1) PMID:17931718
- Zfp609: enables, IPI with Nipbl PMID:28041881
- Zfp628: enables, IPI with Taf4b PMID:31932482
- Zfp64: enables, IPI with Notch1 PMID:18430783
- Zfp746: enables, IPI with Prkn PMID:21376232
- Zfp748: enables, IPI with Sry (has input Sry) PMID:15469996; IPI with Trim28 (has input Trim28) PMID:15469996
- Zfp809: enables, IPI with Trim28 (has input Trim28) PMID:19270682
- Zfp90: enables, IPI with UniProtKB:O54963 PMID:21284946; IPI with UniProtKB:Q13127 PMID:21284946
- Zfp932 (zinc finger protein 932): enables, IPI with Hdac1 PMID:21177534; IPI with Hdac2 PMID:21177534
- Zfpl1: enables, IPI with UniProtKB:Q62839 PMID:18323775
- Zfpm1: enables, IPI with UniProtKB:P15976 PMID:11418466; IPI with UniProtKB:P15976 PMID:11675338; IPI with Ctbp2 (has input Ctbp2) PMID:11940669; IPI with Gata1 (occurs in nucleus) PMID:15234987; 7 more
- Zfpm2: enables, IPI with Ctbp2 PMID:20705609; IPI with Atoh8 PMID:23836893
- Zftraf1: enables, IPI with PR:P16110 (has input PR:P16110) PMID:10745073
- Zfyve26: enables, IPI with UniProtKB:Q9EQW7 PMID:37871017
- Zfyve27: enables, IPI with Kif5c PMID:21976701; IPI with Kif5a PMID:21976701; IPI with UniProtKB:P62491 PMID:21976701; IPI with UniProtKB:Q15907 PMID:21976701; 9 more
- Zfyve9: enables, IPI with Pml (has input Pml) PMID:15356634
- Zhx2 (zinc fingers and homeoboxes 2): enables, IPI with Zhx3 (has input Zhx3) PMID:14659886; IPI with Dock1 PMID:15102471; IPI with Efnb1 (has input Efnb1) PMID:19515908; IPI with Hras (has input Hras) PMID:8939998
- Zhx3: enables, IPI with Zhx2 (has input Zhx2) PMID:14659886
- Zic1: enables, IPI with UniProtKB:P08151 PMID:11238441; IPI with UniProtKB:P08151 (occurs in nucleus) PMID:11238441; IPI with UniProtKB:P10071 PMID:11238441; IPI with UniProtKB:P10071 (occurs in nucleus) PMID:11238441; 3 more
- Zic2: enables, IPI with UniProtKB:P10071 (occurs in nucleus) PMID:11238441; IPI with Mdfic PMID:15207726; IPI with Mdfic PMID:15465018; IPI with Dhx9 PMID:18068128; 1 more
- Zic3: enables, IPI with Mdfic PMID:15207726
- Zkscan17: enables, IPI with Jarid2 PMID:17521633; IPI with PR:O88491 (has input PR:O88491) PMID:15169884; IPI with Zkscan17 (has input Zkscan17) PMID:20538088
- Zmiz1: enables, IPI with Smarca4 PMID:26163108
- Zmym2: enables, IPI with Smad2 (has input Smad2) PMID:14651998
- Zmym3: enables, IPI with UniProtKB:Q9UHL9 PMID:26275350
- Zmynd10: enables, IPI with Fkbp8 (has input Fkbp8) PMID:29916806; IPI with Dnaaf11 (has input Dnaaf11) PMID:29916806; IPI with Hsp90aa1 (has input Hsp90aa1) PMID:29916806; IPI with PR:Q69Z23 (has input PR:Q69Z23) PMID:29916806
- Zmynd11: enables, IPI with UniProtKB:P68431 PMID:24590075; IPI with UniProtKB:P84243 PMID:24590075
- Zmynd12: enables, IPI with Prkaca PMID:39066891; IPI with UniProtKB:Q80VM3 PMID:39066891
- Znhit1: enables, IPI with Pcid2 PMID:29138493
- Znrd2: enables, IPI with Cct7 (has input Cct7) PMID:11591653; IPI with Med26 (has input Med26) PMID:11591653; IPI with Eva1b (has input Eva1b) PMID:11591653; IPI with Rnf115 (has input Rnf115) PMID:11591653
- Znrf1 (zinc and ring finger 1): enables, IPI with Akt1 PMID:22057101
- Znrf3: enables, IPI with UniProtKB:Q2MKA7 PMID:24349440; IPI with Lmbr1l PMID:31073040
- Znrf4: enables, IPI with Ccdc159 PMID:38236177
- Zp2 (zona pellucida glycoprotein 2): enables, IPI with Acr (has input Acr) PMID:11739644
- Zp3: enables, IPI with UniProtKB:Q60736 PMID:11417900; IPI with Acr (has input Acr) PMID:11739644; IPI with PR:Q60736 (has input PR:Q60736) PMID:7604284; IPI with B4galt1 (has input B4galt1) PMID:8089187; 1 more
- Zp3r: enables, IPI with Zp3 PMID:11417900; IPI with Zp3 (has input Zp3) PMID:7604284
- Zpbp: enables, IPI with Cfap65 PMID:34231842
- Zpr1: enables, IPI with UniProtKB:P02994 PMID:17704259; IPI with Smn1 PMID:22422766; IPI with Zpr1 (has input Zpr1) PMID:8650580
- Zscan10 (zinc finger and SCAN domain containing 10): enables, IPI with Pou5f1 PMID:19740739; IPI with Sox2 PMID:19740739
- Zswim2: enables, IPI with UniProtKB:P51668 PMID:16522193
- Zswim4: enables, IPI with Ewsr1 PMID:20211142
- Zwint: enables, IPI with PR:P15331-1 (has input PR:P15331-1) PMID:25113441; IPI with PR:P15331-2 (has input PR:P15331-2) PMID:25113441
- Zyx: enables, IPI with Lasp1 (has input Lasp1) PMID:15465019

Genes annotated directly: enables, ISS (9):
Kmt5a, Scube1, Fbxo17, Fbxo27, Erlec1, Pdzd11, Sdcbp2, Atp2b2, Rab3gap2

Complexes and other annotated entities (5):
- Amyloid-beta protein 42 oligomeric complex: enables, IPI with Prnp (has input UniProtKB:P04156; part of negative regulation of long-term synaptic potentiation) PMID:19242475
- Ercc1-Xpf endonuclease complex: enables, IPI with Terf2 PMID:14690602
- HSP90A-CDC37 chaperone complex: enables, IPI with Tssk2 PMID:23599433; IPI with Tssk1 PMID:23599433; IPI with Tssk6 PMID:23599433; IPI with Tssk4 PMID:23599433
- Ku70:Ku80 complex: enables, IPI with Hmbox1 (part of telomerase activity; part of telomere maintenance via telomerase) PMID:23685356
- MBD2/NuRD nucleosome remodeling and deacetylase complex: enables, IPI with UniProtKB:Q9ER74 PMID:16707490; IPI with Sall2 PMID:16707490
